Compound: CYCLOPHOSPHAMIDE ANHYDROUS
Species: Homo sapiens
Database: DGIdb

Targets (81):
- CYP2B6 (cytochrome P450 family 2 subfamily B member 6): NCI
- CXCL12 (C-X-C motif chemokine ligand 12): PharmGKB
- CCNK (cyclin K): PharmGKB
- CYP1A2 (cytochrome P450 family 1 subfamily A member 2): DTC
- ITGAL (integrin subunit alpha L): NCI
- MAPK3 (mitogen-activated protein kinase 3): NCI
- ADH1C (alcohol dehydrogenase 1C (class I), gamma polypeptide): PharmGKB
- SLCO1B1 (solute carrier organic anion transporter family member 1B1): PharmGKB
- NTRK1 (neurotrophic receptor tyrosine kinase 1): NCI
- TNFRSF1A (TNF receptor superfamily member 1A): NCI
- SOD2 (superoxide dismutase 2): PharmGKB
- GSTT1 (glutathione S-transferase theta 1): PharmGKB
- FGFR4 (fibroblast growth factor receptor 4): PharmGKB
- TOP1 (DNA topoisomerase I): NCI
- CBX1 (chromobox 1): DTC
- IRS1 (insulin receptor substrate 1): PharmGKB
- TP53 (tumor protein p53): JAX-CKB
- MIR3117 (microRNA 3117): PharmGKB
- IFNG (interferon gamma): NCI
- MIR4268 (microRNA 4268): PharmGKB
- ALK (ALK receptor tyrosine kinase): JAX-CKB
- NOS1 (nitric oxide synthase 1): PharmGKB
- CBR3 (carbonyl reductase 3): PharmGKB
- EHMT2 (euchromatic histone lysine methyltransferase 2): DTC
- PERP (p53 apoptosis effector related to PMP22): PharmGKB
- MDM2 (MDM2 proto-oncogene): JAX-CKB
- ALDH3A1 (aldehyde dehydrogenase 3 family member A1): PharmGKB
- CYP2C19 (cytochrome P450 family 2 subfamily C member 19): DTC
- ABCG2 (ATP binding cassette subfamily G member 2 (JR blood group)): PharmGKB
- ATM (ATM serine/threonine kinase): PharmGKB
- IL5 (interleukin 5): NCI
- LINC00251 (long independently transcribed non-coding RNA 251): PharmGKB
- DOK5 (docking protein 5): PharmGKB
- RAC2 (Rac family small GTPase 2): PharmGKB
- GATA3 (GATA binding protein 3): PharmGKB
- FCGR3A (Fc gamma receptor IIIa): PharmGKB
- SPIDR (scaffold protein involved in DNA repair): PharmGKB
- PIK3R2 (phosphoinositide-3-kinase regulatory subunit 2): PharmGKB
- MTR (5-methyltetrahydrofolate-homocysteine methyltransferase): PharmGKB
- IKZF3 (IKAROS family zinc finger 3): PharmGKB
- CYP3A4 (cytochrome P450 family 3 subfamily A member 4): PharmGKB
- CYP1B1 (cytochrome P450 family 1 subfamily B member 1): PharmGKB
- CYP2C9 (cytochrome P450 family 2 subfamily C member 9): DTC, PharmGKB
- GNL3 (G protein nucleolar 3): PharmGKB
- PNPLA3 (patatin like domain 3, 1-acylglycerol-3-phosphate O-acyltransferase): PharmGKB
- MISP (mitotic spindle positioning): PharmGKB
- CYP2D6 (cytochrome P450 family 2 subfamily D member 6 (gene/pseudogene)): DTC
- NCF4 (neutrophil cytosolic factor 4): PharmGKB
- CXCR2 (C-X-C motif chemokine receptor 2): PharmGKB
- NTF3 (neurotrophin 3): NCI
- ATF5 (activating transcription factor 5): PharmGKB
- CYP2A6 (cytochrome P450 family 2 subfamily A member 6): PharmGKB
- MUTYH (mutY DNA glycosylase): PharmGKB
- FAS (Fas cell surface death receptor): NCI
- FOXO1 (forkhead box O1): PharmGKB
- CTNNB1 (catenin beta 1): PharmGKB
- NAT2 (N-acetyltransferase 2): NCI
- ABCC2 (ATP binding cassette subfamily C member 2): PharmGKB
- GSTM1 (glutathione S-transferase mu 1): PharmGKB
- CYBA (cytochrome b-245 alpha chain): PharmGKB
- PPP2R5D (protein phosphatase 2 regulatory subunit B'delta): PharmGKB
- CYP4X1 (cytochrome P450 family 4 subfamily X member 1): PharmGKB
- TPMT (thiopurine S-methyltransferase): PharmGKB
- ABCC3 (ATP binding cassette subfamily C member 3): PharmGKB
- CXCL8 (C-X-C motif chemokine ligand 8): PharmGKB
- FCGR2A (Fc gamma receptor IIa): PharmGKB
- RBX1 (ring-box 1): PharmGKB
- TUBB2A (tubulin beta 2A class IIa): PharmGKB
- CBR1 (carbonyl reductase 1): PharmGKB
- ITGB2 (integrin subunit beta 2): NCI
- TP53AIP1 (tumor protein p53 regulated apoptosis inducing protein 1): PharmGKB
- CPT1A (carnitine palmitoyltransferase 1A): PharmGKB
- EPHA6 (EPH receptor A6): PharmGKB
- ACTB (actin beta): NCI
- MYCN (MYCN proto-oncogene, bHLH transcription factor): NCI
- BAX (BCL2 associated X, apoptosis regulator): NCI
- HMMR (hyaluronan mediated motility receptor): PharmGKB
- GSTP1 (glutathione S-transferase pi 1): NCI
- INSR (insulin receptor): PharmGKB
- IGHMBP2 (immunoglobulin mu DNA binding protein 2): PharmGKB
- BMP7 (bone morphogenetic protein 7): PharmGKB
